regulation of protein localization to plasma membrane (GO:1903076)
Danio rerio, FishEnrichr library GO Biological Process GeneRIF

Set type: genes linked to the term through PubMed papers that mention both

Genes (21):
- 192346
- axin1 (axin 1)
- axin2 (axin 2 (conductin, axil))
- cav1 (caveolin 1)
- clrn1 (clarin 1)
- cry1b (cryptochrome circadian regulator 1b)
- ctbp1 (C-terminal binding protein 1)
- ctbp2l (C-terminal binding protein 2, like)
- kremen1 (kringle containing transmembrane protein 1)
- llgl2 (LLGL scribble cell polarity complex component 2)
- net1 (neuroepithelial cell transforming 1)
- nme2a (NME/NM23 nucleoside diphosphate kinase 2a)
- nme2b.1 (NME/NM23 nucleoside diphosphate kinase 2b, tandem duplicate 1)
- nme2b.2 (NME/NM23 nucleoside diphosphate kinase 2b, tandem duplicate 2)
- nr3c1 (nuclear receptor subfamily 3, group C, member 1 (glucocorticoid receptor))
- opn4.1 (opsin 4.1)
- opn4a (opsin 4a (melanopsin))
- per1b (period circadian clock 1b)
- prkci (protein kinase C, iota)
- ptmaa (prothymosin alpha a)
- ptmab (prothymosin alpha b)
